histone reader activity
Saccharomyces cerevisiae S288C, Gene Ontology annotations

A chromatin adaptor activity that brings together a protein and a specific form of histone, either modified by a post-translational modification, or the unmodified form. Histone readers have roles in many processes, including in centromere function or in modulating the accessibility of cis-regulatory regions to the transcription machinery.

Identifier: GO:0140566
Synonyms: histone reader
Parent terms: is a chromatin-protein adaptor activity
Child terms with annotated genes: histone H3 reader activity (18); histone H4 reader activity (6); histone H2A reader activity (1)
Aspect: molecular function
Evidence codes: IBA biological aspect of ancestor; IDA direct assay; IMP mutant phenotype

Genes annotated directly (8):
- BDF1 (chromatin-binding protein BDF1): enables, IBA
- BDF2 (Bdf2p): enables, IDA PMID:20126658; IBA
- EAF3 (Eaf3p): enables, IDA PMID:16364921
- GCN5 (histone acetyltransferase GCN5): enables, IDA PMID:20126658
- NTO1 (Nto1p): enables, IBA
- SNF2 (SWI/SNF catalytic subunit SNF2): enables, IDA PMID:12419247; IMP PMID:12419247
- SWD3 (Swd3p): enables, IBA
- YAF9 (YEATS domain-containing protein YAF9): enables, IDA (part of chromatin remodeling; has input HHT1; has input HHT2) PMID:40768570

Further genes annotated to more specific terms (13):
- RSC4 (Rsc4p)
- YNG1 (Yng1p)
- STH1 (RSC chromatin remodeling complex ATPase subunit STH1)
- CTI6 (Cti6p)
- BYE1 (Bye1p)
- CHD1 (chromatin-remodeling ATPase CHD1)
- SGF29 (Sgf29p)
- RAD9 (chromatin-binding protein RAD9)
- JHD1
- SET3 (histone-binding protein SET3)
- PHO23 (Pho23p)
- YNG2 (histone acetyltransferase YNG2)
- SPP1 (Spp1p)
